striatonigral degeneration
Mus musculus, Alliance of Genome Resources disease annotations

A sporadic neurodegenerative disease with onset in middle-age characterized clinically by Parkinsonian features (e.g., MUSCLE RIGIDITY; HYPOKINESIA; stooped posture) and HYPOTENSION. This condition is considered a clinical variant of MULTIPLE SYSTEM ATROPHY. Pathologic features include a prominent loss of neurons in the zona compacta of the SUBSTANTIA NIGRA and PUTAMEN. (From Adams et al., Principles of Neurology, 6th ed, p1075-6)

Identifier: DOID:4751
Synonyms: striatonigral atrophies; striatonigral atrophy; striatonigral degenerations
Parent terms: is a multiple system atrophy
Evidence codes: IEA electronic annotation

Associated genes (2):
- Nup62 (nucleoporin 62): implicated via orthology, IEA based on NUP62 (Hsa)
- Vac14 (Vac14 homolog (S. cerevisiae)): implicated via orthology, IEA based on VAC14 (Hsa), VAC14 (Sce)
